Organism: Homo sapiens
Source: Enrichr library Rare Diseases AutoRIF ARCHS4 Predictions
Set type: genes associated with a disease
Resource: https://amp.pharm.mssm.edu/geneshot/

Genes (200):
CACNA2D1, HOXD9, PLG, FKBP10, UGT2B7, SHC1, CKAP4, HP, BMPR2, NDST1, F9, LAMA4, DLC1, IRS1, GLIS2, PTPRS, ADGRA2, CELF3, C9, RAPH1, CHRNB2, TWIST1, MYCN, COL4A2, CCND1,
COL1A2, CACNG4, FGF5, SHD, FERMT2, CYB561, MARK4, RBMS3, CRIM1, ARHGAP35, COL5A1, L1CAM, RBFOX2, ARHGAP36, STK32B, TENM4, P3H3, EML5, CDH24, TEAD1, RP3-403A15.5, MAB21L1, NEO1, FBN1, LRATD1,
NT5DC2, CALU, MBL2, IGSF3, HOXD13, ITIH4, AC009336.19, CYP2C8, KIRREL1, DKK3, UNC5C, C8B, LAMC1, GNG12, FOXC1, SORCS1, TBX2, MRC2, GNAS, MANEAL, ANTXR1, C11orf91, CALD1, DBN1, HMX1,
VASN, TIMP2, TRIO, CHRNA3, FRMD6, SPARC, CYP26B1, PRSS12, RET, SLCO1B1, LOXL2, DDR2, RGS5, THBS2, SEC16B, CCN1, ADAMTS1, ITGB1, TLX2, MARCHF4, EMILIN1, TAT, TMEM132A, DCHS1, DYNC1H1,
ARSJ, PCDHGB5, CYP4A11, LAMB1, FMN2, CTIF, MTCL2, PPFIBP1, C8A, PARVA, KIAA1549, GNA11, KIF26A, MEIS3, ALK, HAND2, ADAMTS2, PHOX2A, DOK4, EVA1A, RAI14, PHOX2B, SAMD11, GFRA2, KLHL13,
JCAD, FGD1, AFAP1, CFHR5, C14orf132, HOXD8, FN1, ANGPTL3, UNC5B, BACE1, SCARF2, PXDN, LOX, PRPH, APCS, PTMS, LBX1, KIF21A, FAM163A, FAM222A, ITIH1, MARCHF11, LOXL1, TANC2, GPRIN1,
FOXD1, CCN2, EXT1, SLIT3, DDX1, PLXNA3, PCOLCE, PVR, PXDC1, ATOH8, CDC42BPB, NBAS, FSCN1, TMEM132E, FSTL1, BCAR1, DIP2C, DBH, FBLIM1, IGFBP3, NSG2, CRABP2, IGFBPL1, KIF26B, CYP2C9,
XKR7, MTND4P20, MYO1B, THSD4, THBS1, SEPTIN11, MAB21L2, TBC1D16, PLOD3, ADAMTSL1, PLXNA4, PLXNA2, CYGB, HOXD4, SLC6A2, GPSM1, FKBP9, PLEKHA6, SYDE1, SH3BP4, SCARB2, EFEMP2, SLC18A3, MXRA7, CYP2E1

Gene set: Akaba Hayasaka syndrome
